Organism: Homo sapiens
Source: DSigDB
Evidence: kinase inhibitor profiling, LINCS panel

Targets (78):
- AAK1 (AP2 associated kinase 1): 4.4% of control activity at 1uM
- ABL1 (ABL proto-oncogene 1, non-receptor tyrosine kinase): 0.0% of control activity at 1uM; 1.6% of control activity at 1uM; 5.0% of control activity at 1uM; 0.2% of control activity at 1uM
- ABL2 (ABL proto-oncogene 2, non-receptor tyrosine kinase): 1.1% of control activity at 1uM
- AXL (AXL receptor tyrosine kinase): 12.0% of control activity at 1uM
- BLK (BLK proto-oncogene, Src family tyrosine kinase): 5.2% of control activity at 1uM
- BMP2K (BMP2 inducible kinase): 2.8% of control activity at 1uM
- BMPR2 (bone morphogenetic protein receptor type 2): 4.1% of control activity at 1uM
- BTK (Bruton tyrosine kinase): 5.8% of control activity at 1uM
- CAMK1D (calcium/calmodulin dependent protein kinase ID): 0.5% of control activity at 1uM
- CIT (citron rho-interacting serine/threonine kinase): 8.4% of control activity at 1uM
- CSF1R (colony stimulating factor 1 receptor): 3.0% of control activity at 1uM
- CSK (C-terminal Src kinase): 8.3% of control activity at 1uM
- CSNK1A1 (casein kinase 1 alpha 1): 13.0% of control activity at 1uM
- CSNK1D (casein kinase 1 delta): 1.8% of control activity at 1uM
- CSNK1E (casein kinase 1 epsilon): 0.6% of control activity at 1uM
- DMPK (DM1 protein kinase): 0.9% of control activity at 1uM
- EGFR (epidermal growth factor receptor): 0.1% of control activity at 1uM; 0.0% of control activity at 1uM; 0.5% of control activity at 1uM; 0.2% of control activity at 1uM
- EIF2AK1 (eukaryotic translation initiation factor 2 alpha kinase 1): 6.6% of control activity at 1uM
- EIF2AK4 (eukaryotic translation initiation factor 2 alpha kinase 4): 0.5% of control activity at 1uM
- EPHA2 (EPH receptor A2): 12.0% of control activity at 1uM
- EPHA3 (EPH receptor A3): 12.0% of control activity at 1uM
- EPHA8 (EPH receptor A8): 1.4% of control activity at 1uM
- ERBB2 (erb-b2 receptor tyrosine kinase 2): 11.0% of control activity at 1uM
- ERBB3 (erb-b2 receptor tyrosine kinase 3): 0.9% of control activity at 1uM
- ERBB4 (erb-b2 receptor tyrosine kinase 4): 1.1% of control activity at 1uM
- FES (FES proto-oncogene, tyrosine kinase): 7.8% of control activity at 1uM
- FGR (FGR proto-oncogene, Src family tyrosine kinase): 12.0% of control activity at 1uM
- FRK (fyn related Src family tyrosine kinase): 14.0% of control activity at 1uM
- GAK (cyclin G associated kinase): 0.2% of control activity at 1uM
- GRK4 (G protein-coupled receptor kinase 4): 9.4% of control activity at 1uM
- HCK (HCK proto-oncogene, Src family tyrosine kinase): 14.0% of control activity at 1uM
- JAK2 (Janus kinase 2): 14.0% of control activity at 1uM
- LCK (LCK proto-oncogene, Src family tyrosine kinase): 0.3% of control activity at 1uM
- LYN (LYN proto-oncogene, Src family tyrosine kinase): 11.0% of control activity at 1uM
- MAP2K1 (mitogen-activated protein kinase kinase 1): 0.5% of control activity at 1uM
- MAP2K2 (mitogen-activated protein kinase kinase 2): 0.1% of control activity at 1uM
- MAP2K5 (mitogen-activated protein kinase kinase 5): 6.0% of control activity at 1uM
- MAP3K11 (mitogen-activated protein kinase kinase kinase 11): 7.4% of control activity at 1uM
- MAP3K19 (mitogen-activated protein kinase kinase kinase 19): 0.0% of control activity at 1uM
- MAP3K2 (mitogen-activated protein kinase kinase kinase 2): 0.7% of control activity at 1uM
- MAP3K3 (mitogen-activated protein kinase kinase kinase 3): 1.2% of control activity at 1uM
- MAP3K4 (mitogen-activated protein kinase kinase kinase 4): 4.2% of control activity at 1uM
- MAP3K7 (mitogen-activated protein kinase kinase kinase 7): 1.2% of control activity at 1uM
- MAP3K9 (mitogen-activated protein kinase kinase kinase 9): 12.0% of control activity at 1uM
- MAP4K2 (mitogen-activated protein kinase kinase kinase kinase 2): 0.0% of control activity at 1uM
- MAP4K3 (mitogen-activated protein kinase kinase kinase kinase 3): 0.4% of control activity at 1uM
- MAP4K4 (mitogen-activated protein kinase kinase kinase kinase 4): 0.1% of control activity at 1uM
- MAP4K5 (mitogen-activated protein kinase kinase kinase kinase 5): 0.1% of control activity at 1uM
- MAPK4 (mitogen-activated protein kinase 4): 6.6% of control activity at 1uM
- MAPK6 (mitogen-activated protein kinase 6): 9.8% of control activity at 1uM
- MINK1 (misshapen like kinase 1): 3.0% of control activity at 1uM
- MYLK2 (myosin light chain kinase 2): 9.0% of control activity at 1uM
- NEK2 (NIMA related kinase 2): 0.3% of control activity at 1uM
- NUAK2 (NUAK family kinase 2): 11.0% of control activity at 1uM
- PAK1 (p21 (RAC1) activated kinase 1): 6.7% of control activity at 1uM
- PIP4K2B (phosphatidylinositol-5-phosphate 4-kinase type 2 beta): 3.1% of control activity at 1uM
- PRKCD (protein kinase C delta): 11.0% of control activity at 1uM
- RET (ret proto-oncogene): 11.0% of control activity at 1uM
- RIOK1 (RIO kinase 1): 6.9% of control activity at 1uM
- RIOK3 (RIO kinase 3): 4.4% of control activity at 1uM
- SIK2 (salt inducible kinase 2): 8.4% of control activity at 1uM
- SIK3 (SIK family kinase 3): 14.0% of control activity at 1uM
- SLK (STE20 like kinase): 0.6% of control activity at 1uM
- SRC (SRC proto-oncogene, non-receptor tyrosine kinase): 1.0% of control activity at 1uM
- SRPK3 (SRSF protein kinase 3): 5.6% of control activity at 1uM
- STK10 (serine/threonine kinase 10): 0.1% of control activity at 1uM
- STK24 (serine/threonine kinase 24): 6.3% of control activity at 1uM
- STK25 (serine/threonine kinase 25): 14.0% of control activity at 1uM
- STK26 (serine/threonine kinase 26): 2.6% of control activity at 1uM
- STK3 (serine/threonine kinase 3): 8.0% of control activity at 1uM
- STK32A (serine/threonine kinase 32A): 3.9% of control activity at 1uM
- STK35 (serine/threonine kinase 35): 0.3% of control activity at 1uM
- SYK (spleen associated tyrosine kinase): 3.8% of control activity at 1uM
- TNIK (TRAF2 and NCK interacting kinase): 1.6% of control activity at 1uM
- VRK2 (VRK serine/threonine kinase 2): 9.8% of control activity at 1uM
- WEE1 (WEE1 G2 checkpoint kinase): 4.8% of control activity at 1uM
- WEE2 (WEE2 oocyte meiosis inhibiting kinase): 0.1% of control activity at 1uM
- YES1 (YES proto-oncogene 1, Src family tyrosine kinase): 14.0% of control activity at 1uM

Compound: Bosutinib
